Curated Gene Ontology annotations of one organism
Evidence codes: EXP inferred from experiment; ISS sequence or structural similarity

5'-3' RNA polymerase activity (molecular function, GO:0034062)
- P27915 (Genome polyprotein): enables, EXP PMID:26895240

methyltransferase cap1 activity (molecular function, GO:0004483)
- P27915: enables, EXP PMID:21147775

extracellular region (cellular component, GO:0005576)
- P27915: located in, ISS

host cell cytoplasm (cellular component, GO:0030430)
- P27915: located in, ISS

host cell endoplasmic reticulum membrane (cellular component, GO:0044167)
- P27915: located in, ISS

host cell mitochondrion (cellular component, GO:0033650)
- P27915: located in, ISS

host cell nucleus (cellular component, GO:0042025)
- P27915: located in, ISS

virion membrane (cellular component, GO:0055036)
- P27915: located in, ISS

symbiont-mediated activation of host autophagy (biological process, GO:0039520)
- P27915: involved in, ISS

Organism: Dengue virus 3 Philippines/H87/1956
